Curated Gene Ontology annotations of one organism
Evidence codes: IPI physical interaction

protein binding (molecular function, GO:0005515)
- RMCT_1989 (Drug ABC transporter ATP-binding protein): enables, IPI with UniProtKB:A0A100XEC2 PMID:32296173
- RMCT_1990 (Mycobactin import ATP-binding/permease protein IrtA): enables, IPI with UniProtKB:A0A100XE85 PMID:32296173

Organism: Mycolicibacterium thermoresistibile
